Set: GOMF_GLYCINE_TRANSMEMBRANE_TRANSPORTER_ACTIVITY
Species: Mus musculus
Database: MSigDB 2026.2.Mm, GO molecular function
Description: glycine transmembrane transporter activity
Exact source: GO:0015187

Members (14):
- Slc25a38 (solute carrier family 25, member 38)
- Slc32a1 (solute carrier family 32 (GABA vesicular transporter), member 1)
- Slc36a1 (solute carrier family 36 (proton/amino acid symporter), member 1)
- Slc36a2 (solute carrier family 36 (proton/amino acid symporter), member 2)
- Slc36a3 (solute carrier family 36 (proton/amino acid symporter), member 3)
- Slc38a1 (solute carrier family 38, member 1)
- Slc38a2 (solute carrier family 38, member 2)
- Slc38a4 (solute carrier family 38, member 4)
- Slc38a5 (solute carrier family 38, member 5)
- Slc6a17 (solute carrier family 6 (neurotransmitter transporter), member 17)
- Slc6a19 (solute carrier family 6 (neurotransmitter transporter), member 19)
- Slc6a5 (solute carrier family 6 (neurotransmitter transporter, glycine), member 5)
- Slc6a9 (solute carrier family 6 (neurotransmitter transporter, glycine), member 9)
- Slc7a8 (solute carrier family 7 (cationic amino acid transporter, y+ system), member 8)
